Organism: Homo sapiens
Source: Enrichr library Jensen TISSUES
Set type: genes or proteins expressed in a tissue or cell type
Resource: http://tissues.jensenlab.org/

Genes (10):
- YEATS4 (YEATS domain containing 4)
- SNORD105 (small nucleolar RNA, C/D box 105)
- CEP162 (centrosomal protein 162)
- PFDN1 (prefoldin subunit 1)
- HSA-MIR-455-3P
- B4GALT2 (beta-1,4-galactosyltransferase 2)
- B4GALT3 (beta-1,4-galactosyltransferase 3)
- TP53 (tumor protein p53)
- TMEM183A (transmembrane protein 183A)
- RNF138 (ring finger protein 138)

Gene list: Glioblastoma_multiforme_cell
